Structure: trigeminal placode
Species: Danio rerio
Database: Alliance of Genome Resources curated wild-type expression
Description: The ectodermal rudiment of the trigeminal ganglion, distinguishable during much of the segmentation period.
Identifier: ZFA:0000162
Synonyms: trigeminal placodes
Parent terms: is a dorsolateral placode
Aspect: zebrafish anatomy

Genes expressed here (218):
- dla: (Segmentation:1-4 somites, RNA in situ) PMID:16487754; (Segmentation:5-9 somites, RNA in situ) PMID:9425132
- jupa: (Segmentation:14-19 somites, RNA in situ)
- plaa: (Segmentation:14-19 somites, RNA in situ)
- her13: (Segmentation:5-9 somites, RNA in situ) PMID:21586122
- amotl2a: (Segmentation:1-4 somites, RNA in situ) PMID:17293535
- nfasca: (Segmentation:14-19 somites, RNA in situ)
- dlg1a: (Segmentation:14-19 somites, RNA in situ)
- eno2: (Segmentation:14-19 somites, RNA in situ)
- stmn1b: (Segmentation:14-19 somites, RNA in situ)
- tagln3b (transgelin 3b): (Segmentation:14-19 somites, RNA in situ)
- kif5aa: (Segmentation:14-19 somites, RNA in situ); (Segmentation:14-19 somites, RNA in situ) PMID:23684767
- cartl: (Segmentation:14-19 somites, RNA in situ) PMID:30125742
- b3galt2: (Segmentation:14-19 somites, RNA in situ)
- plscr3b: (Segmentation:14-19 somites, RNA in situ)
- cbfb: (Segmentation:14-19 somites, RNA in situ) PMID:17567667
- cyria (CYFIP related Rac1 interactor A): (Segmentation:14-19 somites, RNA in situ)
- coro2aa: (Segmentation:14-19 somites, RNA in situ)
- fgf13b: (Segmentation:14-19 somites, RNA in situ)
- smox: (Segmentation:14-19 somites, RNA in situ)
- cxcr4b: (Segmentation:5-9 somites, RNA in situ) PMID:11731248; (Segmentation:1-4 somites, RNA in situ) PMID:11731248; 1 more
- elavl3: (Segmentation:1-4 somites, RNA in situ) PMID:12642490; (Segmentation:1-4 somites, RNA in situ) PMID:18755773; 2 more
- ebf2: (Segmentation:5-9 somites, RNA in situ) PMID:9784615
- evla: (Segmentation:14-19 somites, RNA in situ)
- epb41l3a: (Segmentation:14-19 somites, RNA in situ)
- drgx: (Segmentation:1-4 somites, RNA in situ) PMID:17045851; (Segmentation:10-13 somites, RNA in situ) PMID:17045851
- rgs6 (regulator of G protein signaling 6): (Segmentation:14-19 somites, RNA in situ)
- cavin2a (caveolae associated protein 2a): (Segmentation:5-9 somites, RNA in situ) PMID:33068532
- syt11a: (Segmentation:14-19 somites, RNA in situ)
- dmxl2: (Segmentation:14-19 somites, RNA in situ)
- tmem254 (transmembrane protein 254): (Segmentation:14-19 somites, RNA in situ)
- tbc1d9: (Segmentation:14-19 somites, RNA in situ)
- idh1: (Segmentation:14-19 somites, RNA in situ)
- si:dkeyp-72g9.4: (Segmentation:14-19 somites, RNA in situ)
- fgf13a: (Segmentation:14-19 somites, RNA in situ)
- znf76: (Segmentation:14-19 somites, RNA in situ) PMID:30834156
- atp1a3al: (Segmentation:14-19 somites, RNA in situ)
- klf7b: (Segmentation:14-19 somites, RNA in situ)
- sb:cb979: (Segmentation:14-19 somites, RNA in situ)
- dlb: (Segmentation:5-9 somites, RNA in situ) PMID:9425132; (Segmentation:14-19 somites, RNA in situ)
- ugcg: (Segmentation:14-19 somites, RNA in situ)
- arfip2a: (Segmentation:14-19 somites, RNA in situ)
- sh2d3cb: (Segmentation:14-19 somites, RNA in situ)
- neurog1: (Segmentation:5-9 somites, RNA in situ) PMID:15175248; (Segmentation:14-19 somites, RNA in situ) PMID:19111617; 3 more
- mllt11 (MLLT11 transcription factor 7 cofactor): (Segmentation:14-19 somites, RNA in situ)
- palm1b: (Segmentation:14-19 somites, RNA in situ)
- calm2a: (Segmentation:14-19 somites, RNA in situ)
- pitx3: (Segmentation:10-13 somites, RNA in situ) PMID:15645439
- irx5b: (Segmentation:10-13 somites, RNA in situ) PMID:16217788; (Segmentation:14-19 somites, RNA in situ) PMID:16217788
- ogna: (Segmentation:14-19 somites, RNA in situ)
- map6a: (Segmentation:14-19 somites, RNA in situ)
- ckbb: (Segmentation:10-13 somites, RNA in situ) PMID:11731259; (Segmentation:14-19 somites, RNA in situ)
- slc25a51a: (Segmentation:14-19 somites, RNA in situ)
- insm1a: (Segmentation:1-4 somites, RNA in situ) PMID:16487754
- dpysl5a: (Segmentation:14-19 somites, RNA in situ) PMID:15922676
- dmbx1b: (Segmentation:14-19 somites, RNA in situ)
- tp63 (tumor protein p63): (Segmentation:5-9 somites, RNA in situ) PMID:33068532
- syt13: (Segmentation:14-19 somites, RNA in situ)
- gsna: (Segmentation:14-19 somites, RNA in situ)
- atp2b1a: (Segmentation:14-19 somites, RNA in situ)
- stap2a: (Segmentation:14-19 somites, RNA in situ)
- hacd3: (Segmentation:14-19 somites, RNA in situ)
- arhgap28: (Segmentation:14-19 somites, RNA in situ)
- wu:fc24e06: (Segmentation:14-19 somites, RNA in situ)
- klf17: (Segmentation:14-19 somites, RNA in situ)
- kif5c: (Segmentation:14-19 somites, RNA in situ) PMID:23684767
- apc: (Segmentation:14-19 somites, RNA in situ)
- nudt9: (Segmentation:14-19 somites, RNA in situ)
- rprmb: (Segmentation:14-19 somites, RNA in situ)
- gapdhs: (Segmentation:14-19 somites, RNA in situ)
- otofa: (Segmentation:14-19 somites, RNA in situ)
- rab6bb: (Segmentation:14-19 somites, RNA in situ)
- grb2b (growth factor receptor bound protein 2b): (Segmentation:14-19 somites, RNA in situ)
- phyhiplb: (Segmentation:14-19 somites, RNA in situ)
- hspa5: (Segmentation:14-19 somites, RNA in situ)
- gap43: (Segmentation:14-19 somites, RNA in situ)
- mtmr1a: (Segmentation:14-19 somites, RNA in situ)
- irx7: (Segmentation:1-4 somites, RNA in situ) PMID:16217788
- gnao1a: (Segmentation:14-19 somites, RNA in situ)
- dclk2a: (Segmentation:14-19 somites, RNA in situ)
- ndel1a: (Segmentation:14-19 somites, RNA in situ); (Segmentation:14-19 somites, RNA in situ) PMID:17482883
- gipc2: (Segmentation:14-19 somites, RNA in situ)
- myo1b: (Segmentation:14-19 somites, RNA in situ) PMID:18078791
- hdac4 (histone deacetylase 4): (Segmentation:14-19 somites, RNA in situ)
- dpysl2b: (Segmentation:10-13 somites, RNA in situ) PMID:16168718; (Segmentation:14-19 somites, RNA in situ) PMID:16168718; 1 more
- kif5bb: (Segmentation:14-19 somites, RNA in situ) PMID:23684767
- slc35g2b (solute carrier family 35 member G2b): (Segmentation:14-19 somites, RNA in situ)
- vat1: (Segmentation:14-19 somites, RNA in situ)
- cd99l2: (Segmentation:14-19 somites, RNA in situ)
- elovl4a (ELOVL fatty acid elongase 4a): (Segmentation:14-19 somites, RNA in situ)
- cadps2: (Segmentation:14-19 somites, RNA in situ)
- tuba1b: (Segmentation:14-19 somites, RNA in situ)
- her4.1: (Segmentation:1-4 somites, RNA in situ) PMID:17085079; (Segmentation:1-4 somites, RNA in situ) PMID:10101116; 2 more
- tubb4ba: (Segmentation:14-19 somites, RNA in situ)
- cdh6: (Segmentation:10-13 somites, RNA in situ) PMID:16258934
- ttc39c: (Segmentation:14-19 somites, RNA in situ)
- chodl: (Segmentation:5-9 somites, RNA in situ) PMID:22457492
- insm1b: (Segmentation:1-4 somites, RNA in situ) PMID:16487754
- eno1a: (Segmentation:14-19 somites, RNA in situ)
- scrt2: (Segmentation:5-9 somites, RNA in situ) PMID:21252910; (Segmentation:1-4 somites, RNA in situ) PMID:21448584
- nort: (Segmentation:1-4 somites, RNA in situ) PMID:17085079
- mid1ip1b: (Segmentation:14-19 somites, RNA in situ)
- tbx2b: (Segmentation:10-13 somites, RNA in situ) PMID:10664151; (Segmentation:10-13 somites, RNA in situ) PMID:23667590; 1 more
- calm1a: (Segmentation:14-19 somites, RNA in situ) PMID:28148652; (Segmentation:14-19 somites, RNA in situ)
- sncgb: (Segmentation:14-19 somites, RNA in situ)
- ulk2 (unc-51 like autophagy activating kinase 2): (Segmentation:14-19 somites, RNA in situ)
- atp6v1aa: (Segmentation:14-19 somites, RNA in situ)
- robo2: (Segmentation:10-13 somites, RNA in situ) PMID:22190641
- atp1a3a: (Segmentation:14-19 somites, RNA in situ)
- im:7149055: (Segmentation:14-19 somites, RNA in situ)
- atp6v0e2: (Segmentation:14-19 somites, RNA in situ)
- stmn2a: (Segmentation:14-19 somites, RNA in situ)
- im:7136398: (Segmentation:14-19 somites, RNA in situ)
- olfm1b: (Segmentation:14-19 somites, RNA in situ) PMID:17681890
- atp6v1h: (Segmentation:14-19 somites, RNA in situ)
- maptb: (Segmentation:14-19 somites, RNA in situ) PMID:19584432
- pbxip1b: (Segmentation:14-19 somites, RNA in situ)
- rtn1a: (Segmentation:14-19 somites, RNA in situ)
- olfm1a (olfactomedin 1a): (Segmentation:14-19 somites, RNA in situ) PMID:17681890
- gng3: (Segmentation:14-19 somites, RNA in situ)
- crabp1b: (Segmentation:14-19 somites, RNA in situ) PMID:16008556
- gpd2: (Segmentation:14-19 somites, RNA in situ)
- desi1a: (Segmentation:14-19 somites, RNA in situ)
- evlb: (Segmentation:14-19 somites, RNA in situ)
- adgrg1: (Segmentation:14-19 somites, RNA in situ)
- tacc2: (Segmentation:14-19 somites, RNA in situ)
- irx1a: (Segmentation:1-4 somites, RNA in situ) PMID:16217788
- foxj1b: (Segmentation:14-19 somites, RNA in situ) PMID:18956329
- myo10l1: (Segmentation:14-19 somites, RNA in situ) PMID:18078791
- cers6: (Segmentation:14-19 somites, RNA in situ) PMID:23203913
- ttyh2l: (Segmentation:14-19 somites, RNA in situ)
- zic2a: (Segmentation:10-13 somites, RNA in situ) PMID:18248235
- isl2b: (Segmentation:10-13 somites, RNA in situ) PMID:28106108; (Segmentation:1-4 somites, RNA in situ) PMID:28106108; 1 more
- flot1a: (Segmentation:14-19 somites, RNA in situ) PMID:15690489
- tlx3b: (Segmentation:5-9 somites, RNA in situ) PMID:10683174
- sb:cb502: (Segmentation:14-19 somites, RNA in situ)
- slc17a6b: (Segmentation:14-19 somites, RNA in situ)
- dpysl4: (Segmentation:14-19 somites, RNA in situ) PMID:15922676
- nrn1a: (Segmentation:14-19 somites, RNA in situ)
- ppp3cca: (Segmentation:14-19 somites, RNA in situ)
- wdr1: (Segmentation:14-19 somites, RNA in situ)
- elavl4: (Segmentation:14-19 somites, RNA in situ)
- rufy3: (Segmentation:14-19 somites, RNA in situ)
- im:7140827: (Segmentation:14-19 somites, RNA in situ)
- map1aa: (Segmentation:14-19 somites, RNA in situ)
- reep5: (Segmentation:14-19 somites, RNA in situ)
- gpc1b (glypican 1b): (Segmentation:14-19 somites, RNA in situ)
- kif5ba: (Segmentation:14-19 somites, RNA in situ) PMID:23684767
- nol4lb: (Segmentation:14-19 somites, RNA in situ) PMID:26934290
- ppp1r1c: (Segmentation:14-19 somites, RNA in situ)
- scn8aa: (Segmentation:14-19 somites, RNA in situ) PMID:18729213; (Segmentation:14-19 somites, RNA in situ) PMID:11410161
- ywhag1: (Segmentation:14-19 somites, RNA in situ)
- prkcaa: (Segmentation:14-19 somites, RNA in situ)
- hsp90aa1.2: (Segmentation:14-19 somites, RNA in situ)
- nptx1l: (Segmentation:14-19 somites, RNA in situ)
- nmnat2: (Segmentation:14-19 somites, RNA in situ)
- pdia8: (Segmentation:14-19 somites, RNA in situ)
- neurod1 (neuronal differentiation 1): (Segmentation:10-13 somites, RNA in situ) PMID:24677486; (Segmentation:10-13 somites, RNA in situ) PMID:23078916; 3 more
- sncb: (Segmentation:14-19 somites, RNA in situ) PMID:18521955; (Segmentation:10-13 somites, RNA in situ) PMID:18521955
- stmn2b: (Segmentation:14-19 somites, RNA in situ)
- chga: (Segmentation:14-19 somites, RNA in situ) PMID:18586978
- cntn2 (contactin 2): (Segmentation:14-19 somites, RNA in situ)
- pitx2: (Segmentation:10-13 somites, RNA in situ) PMID:31312422; (Segmentation:5-9 somites, RNA in situ) PMID:31312422
- trim8b: (Segmentation:14-19 somites, RNA in situ) PMID:23118857
- ssbp3a: (Segmentation:5-9 somites, RNA in situ) PMID:21056553; (Segmentation:14-19 somites, RNA in situ) PMID:21056553
- runx3: (Segmentation:14-19 somites, RNA in situ) PMID:17567667; (Segmentation:14-19 somites, RNA in situ) PMID:22633399
- klhdc3l: (Segmentation:14-19 somites, RNA in situ)
- cadm3: (Segmentation:14-19 somites, RNA in situ)
- calr: (Segmentation:14-19 somites, RNA in situ)
- im:7151712: (Segmentation:14-19 somites, RNA in situ)
- kcnip3b: (Segmentation:14-19 somites, RNA in situ)
- stmn4l (stathmin-like 4, like): (Segmentation:14-19 somites, RNA in situ)
- hrasa: (Segmentation:14-19 somites, RNA in situ)
- aspnat: (Segmentation:14-19 somites, RNA in situ)
- pdcl: (Segmentation:14-19 somites, RNA in situ)
- vdac3: (Segmentation:14-19 somites, RNA in situ)
- hccsb: (Segmentation:14-19 somites, RNA in situ)
- cacnb1: (Segmentation:14-19 somites, RNA in situ)
- syt9a: (Segmentation:14-19 somites, RNA in situ)
- aldocb: (Segmentation:14-19 somites, RNA in situ)
- nsfa (N-ethylmaleimide-sensitive factor a): (Segmentation:14-19 somites, RNA in situ); (Segmentation:14-19 somites, RNA in situ) PMID:16581508
- dpysl3: (Segmentation:14-19 somites, RNA in situ) PMID:15922676
- tmem59l: (Segmentation:14-19 somites, RNA in situ)
- gpm6ab: (Segmentation:14-19 somites, RNA in situ); (Segmentation:14-19 somites, RNA in situ) PMID:16289898
- nptna: (Segmentation:14-19 somites, RNA in situ)
- im:7152092: (Segmentation:14-19 somites, RNA in situ)
- dusp7: (Segmentation:14-19 somites, RNA in situ)
- rab3ip: (Segmentation:14-19 somites, RNA in situ)
- flot2a: (Segmentation:14-19 somites, RNA in situ) PMID:15690489
- isl1a: (Segmentation:5-9 somites, RNA in situ) PMID:9425132; (Segmentation:5-9 somites, RNA in situ) PMID:15581883; 6 more
- plxna4: (Segmentation:14-19 somites, RNA in situ)
- im:7151641: (Segmentation:14-19 somites, RNA in situ)
- im:7138446: (Segmentation:14-19 somites, RNA in situ)
- acsbg2: (Segmentation:14-19 somites, RNA in situ)
- myo5aa: (Segmentation:14-19 somites, RNA in situ) PMID:18078791
- dnajb11: (Segmentation:14-19 somites, RNA in situ)
- egr2b: (Segmentation:1-4 somites, RNA in situ) PMID:20885782
- zgc:65894: (Segmentation:14-19 somites, RNA in situ)
- isl2a: (Segmentation:14-19 somites, RNA in situ); (Segmentation:10-13 somites, RNA in situ) PMID:28106108
- igf1: (Segmentation:14-19 somites, RNA in situ) PMID:24929032; (Segmentation:14-19 somites, RNA in situ) PMID:18566124
- rab14: (Segmentation:14-19 somites, RNA in situ)
- uchl1: (Segmentation:14-19 somites, RNA in situ)
- alcamb: (Segmentation:14-19 somites, RNA in situ)
- kif15: (Segmentation:14-19 somites, RNA in situ)
- onecut1: (Segmentation:14-19 somites, RNA in situ)
- alcama: (Segmentation:14-19 somites, RNA in situ) PMID:16750657
- stx1b: (Segmentation:14-19 somites, RNA in situ)
- pak1: (Segmentation:14-19 somites, RNA in situ)
- palm1a (paralemmin 1a): (Segmentation:14-19 somites, RNA in situ)
- csdc2a: (Segmentation:14-19 somites, RNA in situ)
- atp6v0d1: (Segmentation:14-19 somites, RNA in situ)
- irx3b: (Segmentation:1-4 somites, RNA in situ) PMID:16217788; (Segmentation:5-9 somites, RNA in situ) PMID:16217788
- ptgs2a: (Segmentation:5-9 somites, RNA in situ) PMID:33068532
- dld: (Segmentation:5-9 somites, RNA in situ) PMID:9425132
- sb:cb784: (Segmentation:14-19 somites, RNA in situ)
- traf4a: (Segmentation:10-13 somites, RNA in situ) PMID:15749085; (Segmentation:5-9 somites, RNA in situ) PMID:15749085; 1 more
- rac3a: (Segmentation:14-19 somites, RNA in situ)
- sh3gl2a: (Segmentation:14-19 somites, RNA in situ)
- adcyap1b: (Segmentation:14-19 somites, RNA in situ)
